patellar dislocation
Homo sapiens, Harmonizome dataset HPO Gene-Disease Associations

The kneecap normally is located within the groove termed trochlea on the distal femur and can slide up and down in it. Patellar dislocation occurs if the patella fully dislocates out of the groove. (Human Phenotype Ontology, HP_0002999)

Link: http://compbio.charite.de/hpoweb/showterm?id=HP:0002999
Set type: phenotype
Association: gene-phenotype associations by mapping disease genes to disease phenotypes
Measurement: association by data aggregation

Genes (28):
ARVCF, BAZ1B, BPNT2, CANT1, CLIP2, COMT, CREBBP, EBP, ELN, FBN2, FLNA, GDF5, GP1BB, GTF2I, GTF2IRD1, HIRA, KAT6B, LIMK1, LMX1B, NOTCH2, OCRL, RBM8A, RFC2, TBL2, TBX1,
TBX4, UFD1, XYLT1
